# GOBP_CILIUM_OR_FLAGELLUM_DEPENDENT_CELL_MOTILITY

Organism: Homo sapiens
Source: MSigDB 2026.2.Hs, GO biological process

cilium or flagellum-dependent cell motility

Members (244):
ADAM7, ADCY3, AKAP3, AKAP4, ARMC12, ARMC2, ARMC3, ATP1A4, ATP2B4, BBOF1, BBS1, BBS2, BBS4, CABS1, CATSPER1, CATSPER2, CATSPER3, CATSPER4, CATSPERB, CATSPERD, CATSPERE, CATSPERG, CATSPERH, CATSPERQ, CATSPERT,
CATSPERZ, CCDC146, CCDC181, CCDC38, CCDC39, CCDC40, CCNYL1, CCR6, CEP128, CEP131, CEP78, CFAP107, CFAP126, CFAP141, CFAP144, CFAP157, CFAP161, CFAP20, CFAP206, CFAP210, CFAP251, CFAP276, CFAP43, CFAP44, CFAP45,
CFAP46, CFAP47, CFAP52, CFAP53, CFAP54, CFAP58, CFAP61, CFAP65, CFAP68, CFAP69, CFAP77, CFAP90, CFAP95, CFAP97D1, CIMAP1A, CIMIP2A, CIMIP2C, CLXN, CYB5D1, DDX4, DEFB1, DNAAF11, DNAAF2, DNAAF5, DNAAF6,
DNAH1, DNAH10, DNAH11, DNAH12, DNAH14, DNAH17, DNAH2, DNAH3, DNAH5, DNAH6, DNAH7, DNAH8, DNAH9, DNAI1, DNAI3, DNAJB13, DNALI1, DNHD1, DRC1, DRC10, DRC11, DRC2, DRC3, DRC4, DRC5,
DRC7, DRC8, DRC9, DUSP21, DYDC1, DYNC2H1, DYNLL2, DZIP1, EFCAB6, EFCAB9, EFHB, EFHC1, EFHC2, ENKUR, EPPIN, FAM170A, FBXL13, FSIP2, GAPDHS, GARIN2, GAS2L2, GK2, HOATZ, IFT81, ING2,
INTS13, IQCF1, IQUB, IRGC, KIF9, KLC3, LDHC, LRRC23, LRRC46, LZTFL1, MAFIP, MEIG1, MKKS, MNS1, MYCBPAP, NME5, NME7, NME8, NSUN7, ODAD1, ODAD2, ODAD3, ODAD4, PACRG, PFN4,
PGAM4, PIERCE1, PIERCE2, PRDM14, PRM3, PRSS55, PSMA1, PSMA2, PSMA3, PSMA4, PSMA5, PSMA6, PSMA7, PSMA8, PSMB1, PSMB2, PSMB3, PSMB4, PSMB5, PSMB6, PSMB7, PSME3, PSME4, QRICH2, RFX3,
RIBC1, RIBC2, RNASE10, ROPN1, ROPN1B, ROPN1L, RSPH1, RSPH14, RSPH3, RSPH4A, RSPH6A, RSPH9, SAXO4, SEMG1, SEMG2, SEPTIN12, SEPTIN4, SLC22A16, SLC9B1, SLC9B2, SMCP, SORD, SPACA9, SPAG8, SPEF2,
SPEM1, SPEM3, SPMIP10, SPMIP11, SPMIP6, SPMIP8, SPMIP9, TAC1, TAC3, TAC4, TACR1, TACR2, TACR3, TBC1D21, TEKT1, TEKT2, TEKT3, TEKT4, TEKT5, TEKTIP1, TEKTL1, TEX101, TLE6, TMEM217, TMEM232,
TNP1, TPGS1, TPPP2, TSSK4, TSSK6, TTC12, TTC21A, TTLL1, TTLL3, TTLL5, TTLL6, TTLL8, TUBA1A, TUBA3D, TUBB4B, TXNDC2, VDAC3, YIF1B, ZMYND12

Exact source: GO:0001539
